# increased circulating tumor necrosis factor level

Organism: Mus musculus (genes given as human orthologs)
Source: Harmonizome dataset MPO Gene-Phenotype Associations
Set type: phenotype
Association: gene-phenotype associations from phenotyping studies of knockout mice
Measurement: association by various assays depending on phenotype

greater amount in the blood of a serum glycoprotein produced by activated macrophages and NK cells and involved in initiating local inflammatory responses, particularly by its action on the endothelium of local blood vessels; its actions result in increased vascular permeability and induction of expression of adhesion molecules on the endothelium (Mammalian Phenotype Ontology, MP_0008553)

Genes (55):
- STAT6 (signal transducer and activator of transcription 6)
- HCK (HCK proto-oncogene, Src family tyrosine kinase)
- CAV1 (caveolin 1)
- ASH1L (ASH1 like histone lysine methyltransferase)
- TNFRSF1B (TNF receptor superfamily member 1B)
- TRAF2 (TNF receptor associated factor 2)
- NFIL3 (nuclear factor, interleukin 3 regulated)
- TNF (tumor necrosis factor)
- FLT3 (fms related receptor tyrosine kinase 3)
- OSMR (oncostatin M receptor)
- FASLG (Fas ligand)
- NCOA3 (nuclear receptor coactivator 3)
- IL27RA (interleukin 27 receptor subunit alpha)
- SIRT3 (sirtuin 3)
- IL10 (interleukin 10)
- SH3BP2 (SH3 domain binding protein 2)
- MERTK (MER proto-oncogene, tyrosine kinase)
- STX11 (syntaxin 11)
- CCL13 (C-C motif chemokine ligand 13)
- RAB27A (RAB27A, member RAS oncogene family)
- TNFRSF1A (TNF receptor superfamily member 1A)
- SLAMF6 (SLAM family member 6)
- UNC93B1 (unc-93B1 regulator of TLR signaling)
- PRF1 (perforin 1)
- TIPE2 (TNF alpha induced protein 8 like 2)
- FOXP3 (forkhead box P3)
- ZC3H12A (zinc finger CCCH-type containing 12A)
- NLRC3 (NLR family CARD domain containing 3)
- NOD2 (nucleotide binding oligomerization domain containing 2)
- LIF (LIF interleukin 6 family cytokine)
- IL18 (interleukin 18)
- LGMN (legumain)
- CD44 (CD44 molecule (IN blood group))
- MEFV (MEFV innate immunity regulator, pyrin)
- THBD (thrombomodulin)
- ITGAL (integrin subunit alpha L)
- RC3H1 (ring finger and CCCH-type domains 1)
- TBC1D23 (TBC1 domain family member 23)
- MAVS (mitochondrial antiviral signaling protein)
- NFKBIA (NFKB inhibitor alpha)
- IL10RA (interleukin 10 receptor subunit alpha)
- TBK1 (TANK binding kinase 1)
- NFE2L2 (NFE2 like bZIP transcription factor 2)
- LAT2 (linker for activation of T cells family member 2)
- LDLR (low density lipoprotein receptor)
- RAMP1 (receptor activity modifying protein 1)
- DUSP1 (dual specificity phosphatase 1)
- FFAR2 (free fatty acid receptor 2)
- PCSK1 (proprotein convertase subtilisin/kexin type 1)
- NLRP3 (NLR family pyrin domain containing 3)
- FOS (Fos proto-oncogene, AP-1 transcription factor subunit)
- BRD2 (bromodomain containing 2)
- PARG (poly(ADP-ribose) glycohydrolase)
- HNRNPD (heterogeneous nuclear ribonucleoprotein D)
- TP53 (tumor protein p53)

Link: http://www.informatics.jax.org/searches/Phat.cgi?id=MP:0008553
